Organism: Rattus norvegicus
Source: Rat Genome Database, Mammalian Phenotype annotations

Genes whose perturbation gives this phenotype (3):
- Il2rg (interleukin 2 receptor subunit gamma): PMID:20111598; PMID:29688994
- Prkdc (protein kinase, DNA-activated, catalytic subunit): PMID:22981234
- Rag1 (recombination activating 1): PMID:29688994

Phenotype: spleen hypoplasia
decrease in the number of normal cells in normal arrangement in the spleen, typically resulting in decreased size
Identifier: MP:0000694
Synonyms: decreased spleen cellularity; hypoplastic spleen; splenic hypoplasia
Parent terms: is a small spleen
